Gene-disease associations from all sources, text mining included, DisGeNET
Organism: Homo sapiens
Each line gives the genes, then the name.

CD34, CDKN2A, KDR, MYC, PRDX1 -> Bone Fibrosarcoma
PLOD3 -> Bone Fragility with Contractures, Arterial Rupture, and Deafness
TSPAN31, NANS -> Bone Surface (Peripheral) Osteosarcoma
GH1, CLDN11, POSTN -> Bone Tuberculosis
CRP, GBP1, GPT, SLC9A6 -> Bone and joint infections
SMUG1 -> Bone island
EPO -> Bone marrow dysplasia
SRP72, CSF2, DNAJC21, ERCC6L2 -> Bone marrow failure syndrome 1
ERCC6L2, CSF2, SRP72, DNAJC21 -> Bone marrow failure syndrome 2
TCN2, MMACHC, MMADHC, LMBRD1 -> Bone marrow megaloblastic (finding)
LDLR -> Bone xanthoma
LIPA, NEU1, NPC1, SMPD1, NPC2 -> Bone-marrow foam cells
CAT, GH1, NOS2, SOD1, SOD2 -> Bonnevie-Ullrich Syndrome
GJA1, ANKH -> Bony paranasal bossing
FLNB -> Boomerang dysplasia
GMFB, TGFA -> Border Disease
BRAF, ELF5, PAX2 -> Borderline epithelial tumor of ovary
ACE, GJA4, NEFH -> Borderline hypertension
CXCR3, CXCL10, KIR2DL2, KIR2DL3, LIPE -> Borderline leprosy
U2AF1 -> Borderline mucinous tumour of ovary
ANXA5, NR4A1, CCL2 -> Borderline tuberculoid leprosy
TLR4 -> Bordetella Infections
SH3PXD2B -> Borrone Di Rocco Crovato syndrome
HOXA1, HOTAIRM1 -> Bosley-Salih-Alorainy Syndrome
RLBP1 -> Bothnia Retinal Dystrophy
BCL2, CASP3, TP53 -> Botryoid odontogenic cyst
KRAS -> Botryoid rhabdomyosarcoma
EGFR, ERBB2, DICER1 -> Botryoid-Type Embryonal Rhabdomyosarcoma
TNF -> Bovine Anaplasmosis
FECH -> Bovine Protoporphyria
FGFR3, FLNB, RSPO2, RNU4ATAC -> Bowed humerus
COL5A1, ELN, ALDH18A1, FBLN5, EFEMP2 -> Bowel diverticulosis
CDKN2A, H3P10 -> Bowen's disease, pagetoid
EMG1, VWF, UTP14A -> Bowen-Conradi syndrome
BIRC3, XIAP, CCND1, TP53 -> Bowenoid papulosis
TP53 -> Bowenoid papulosis of penis
COL1A1, COL1A2, PPIB, WNT1 -> Bowing of limbs due to multiple fractures
MATR3, LRP12 -> Bowing of vocal cord
FOXL2 -> Bpes With Duane Retraction Syndrome
FOXL2 -> Bpes With Ovarian Failure
